Kinase: PI4KA (phosphatidylinositol 4-kinase alpha)
Species: Homo sapiens
Database: KEA3, mentha library
Content: binding partners from mentha

Interacting proteins (65):
- A2ML1 (alpha-2-macroglobulin like 1)
- ADH7 (alcohol dehydrogenase 7 (class IV), mu or sigma polypeptide)
- BAG6 (BAG cochaperone 6)
- C5AR2 (complement C5a receptor 2)
- CA14 (carbonic anhydrase 14)
- CCDC8 (coiled-coil domain containing 8 subunit of 3M complex)
- CD244 (CD244 molecule)
- CD274 (CD274 molecule)
- CD79B (CD79b molecule)
- CD83 (CD83 molecule)
- CDH1 (cadherin 1)
- CDSN (corneodesmosin)
- CHRM3 (cholinergic receptor muscarinic 3)
- COXFA4 (cytochrome c oxidase associated subunit FA4)
- CRYAB (crystallin alpha B)
- DSC2 (desmocollin 2)
- DSG1 (desmoglein 1)
- DUSP14 (dual specificity phosphatase 14)
- ECM1 (extracellular matrix protein 1)
- ESR2 (estrogen receptor 2)
- EVPL (envoplakin)
- FAM174A (family with sequence similarity 174 member A)
- FLG (filaggrin)
- FN1 (fibronectin 1)
- FOXL1 (forkhead box L1)
- HAL (histidine ammonia-lyase)
- HARS1 (histidyl-tRNA synthetase 1)
- HLA-B (major histocompatibility complex, class I, B)
- HLA-C (major histocompatibility complex, class I, C)
- ITGA4 (integrin subunit alpha 4)
- IVL (involucrin)
- KLK5 (kallikrein related peptidase 5)
- KLK7 (kallikrein related peptidase 7)
- LCK (LCK proto-oncogene, Src family tyrosine kinase)
- LORICRIN (loricrin cornified envelope precursor protein)
- MED20 (mediator complex subunit 20)
- MRPL1 (mitochondrial ribosomal protein L1)
- MRPL44 (mitochondrial ribosomal protein L44)
- MTNR1B (melatonin receptor 1B)
- NCCRP1 (NCCRP1, F-box associated domain containing)
- NEFH (neurofilament heavy chain)
- NEURL4 (neuralized E3 ubiquitin protein ligase 4)
- NPY2R (neuropeptide Y receptor Y2)
- OPRM1 (opioid receptor mu 1)
- PLBD1 (phospholipase B domain containing 1)
- POF1B (POF1B actin binding protein)
- RGS20 (regulator of G protein signaling 20)
- RNASE7 (ribonuclease A family member 7)
- S100A9 (S100 calcium binding protein A9)
- SBSN (suprabasin)
- SDC2 (syndecan 2)
- SDR9C7 (short chain dehydrogenase/reductase family 9C member 7)
- SERPINA12 (serpin family A member 12)
- SERPINB13 (serpin family B member 13)
- SERPINB2 (serpin family B member 2)
- SERPINB7 (serpin family B member 7)
- SORT1 (sortilin 1)
- STRN4 (striatin 4)
- SYNCRIP (synaptotagmin binding cytoplasmic RNA interacting protein)
- TGM1 (transglutaminase 1)
- TGOLN2 (trans-golgi network protein 2)
- TNNT1 (troponin T1, slow skeletal type)
- TUBA1A (tubulin alpha 1a)
- TYMP (thymidine phosphorylase)
- VCAM1 (vascular cell adhesion molecule 1)
